Organism: Saccharomyces cerevisiae S288C
Source: Gene Ontology annotations
Aspect: biological process
Evidence codes: IMP mutant phenotype

Genes annotated directly (1):
- RSP5 (NEDD4 family E3 ubiquitin-protein ligase): involved in, IMP PMID:11179425

Further genes annotated to more specific terms (7):
- FPK1 (serine/threonine protein kinase FPK1)
- ROG3 (Rog3p)
- SCD5 (Scd5p)
- HRR25 (serine/threonine protein kinase HRR25)
- GLC7 (type 1 serine/threonine-protein phosphatase catalytic subunit GLC7)
- ROD1 (Rod1p)
- LDB19 (Ldb19p)

GO term: positive regulation of receptor-mediated endocytosis
Any process that activates or increases the frequency, rate or extent of receptor mediated endocytosis, the uptake of external materials by cells, utilizing receptors to ensure specificity of transport.
Identifier: GO:0048260
Synonyms: positive regulation of receptor mediated endocytosis; up regulation of receptor mediated endocytosis; up-regulation of receptor mediated endocytosis; upregulation of receptor mediated endocytosis
Parent terms: is a positive regulation of endocytosis; is a regulation of receptor-mediated endocytosis
Regulates: positively regulates receptor-mediated endocytosis
Child terms with annotated genes: positive regulation of receptor internalization (3); positive regulation of clathrin-dependent endocytosis (4)
